# kidney disease

Organism: Danio rerio
Source: Alliance of Genome Resources disease annotations
Further genes annotated only to more specific terms: 982
Evidence codes: IEA electronic annotation; TAS traceable author statement

A urinary system disease that is located in the kidney.

Associated genes (443):
- hnf1ba (HNF1 homeobox Ba): implicated via orthology, IEA based on HNF1B (Hsa)
- tnfrsf11b: marker via orthology, IEA based on TNFRSF11B (Hsa)
- mhc2d8.45b1: marker via orthology, IEA based on HLA-DPB1 (Hsa)
- rac3a: implicated via orthology, IEA based on Rac1 (Dme)
- igf2a: marker via orthology, IEA based on Igf2 (Rno) | implicated via orthology, IEA based on IGF2 (Hsa)
- si:rp71-1f1.5: implicated via orthology, IEA based on NAT2 (Hsa)
- agt: implicated via orthology, IEA based on AGT (Hsa)
- ins: implicated via orthology, IEA based on Ins2 (Rno)
- cacna1sa: marker via orthology, IEA based on Cacna1s (Rno)
- zgc:103601: implicated via orthology, IEA based on NAT2 (Hsa)
- mhc2dcb: marker via orthology, IEA based on HLA-DPB1 (Hsa)
- casp3b: marker via orthology, IEA based on Casp3 (Rno)
- alox5b.3: marker via orthology, IEA based on Alox5 (Rno)
- cyp2ae1: implicated via orthology, IEA based on CYP2J2 (Hsa)
- f3b: marker via orthology, IEA based on F3 (Hsa)
- adra2b: implicated via orthology, IEA based on ADRA2B (Hsa)
- gipr: implicated via orthology, IEA based on GIPR (Hsa)
- spp1: implicated via orthology, IEA based on Spp1 (Rno)
- nppa: marker via orthology, IEA based on NPPA (Hsa) | implicated via orthology, IEA based on NPPA (Hsa)
- dkk1a: implicated via orthology, IEA based on Dkk1 (Rno)
- cd28: marker via orthology, IEA based on CTLA4 (Hsa) | implicated via orthology, IEA based on CTLA4 (Hsa)
- icam3: marker via orthology, IEA based on ICAM1 (Hsa) | implicated via orthology, IEA based on ICAM1 (Hsa), Icam1 (Rno)
- zgc:153704: marker via orthology, IEA based on Lcn2 (Rno)
- camk2a: marker via orthology, IEA based on Camk2a (Rno)
- timd4: marker via orthology, IEA based on Havcr1 (Rno)
- mtrr: implicated via orthology, IEA based on MTRR (Hsa)
- zmym2: implicated via orthology, IEA based on ZMYM2 (Hsa)
- cyp2p6: implicated via orthology, IEA based on CYP2J2 (Hsa)
- si:dkey-78a14.4: implicated via orthology, IEA based on NAT2 (Hsa)
- cdkn2: implicated via orthology, IEA based on CDKN2A (Hsa)
- hnf1bb: implicated via orthology, IEA based on HNF1B (Hsa)
- ednraa: implicated via orthology, IEA based on Ednra (Rno)
- gstm.2: implicated via orthology, IEA based on GSTM1 (Hsa)
- mmp9: marker via orthology, IEA based on Mmp9 (Rno) | implicated via orthology, IEA based on MMP9 (Hsa)
- adrb2b: implicated via orthology, IEA based on Adrb2 (Rno)
- socs1a: implicated via orthology, IEA based on Socs1 (Rno)
- tnfsf10 (TNF superfamily member 10): marker via orthology, IEA based on TNFSF10 (Hsa)
- ep300b: marker via orthology, IEA based on Ep300 (Rno)
- dlg2: implicated via orthology, IEA based on dlg1 (Dme)
- mhc2dga (major histocompatibility complex class II DGA gene): marker via orthology, IEA based on HLA-DRA (Hsa)
- ccl20a.3: marker via orthology, IEA based on Ccl20 (Rno)
- itpr1a: marker via orthology, IEA based on Itpr1 (Rno)
- si:dkey-239b22.2: implicated via orthology, IEA based on Umod (Mmu)
- rac1b: implicated via orthology, IEA based on Rac1 (Dme)
- rab5c: implicated via orthology, IEA based on Rab5 (Dme)
- grk4 (G protein-coupled receptor kinase 4): marker via orthology, IEA based on Grk4 (Rno)
- dlg4b (discs large MAGUK scaffold protein 4b): implicated via orthology, IEA based on dlg1 (Dme)
- pdgfab: marker via orthology, IEA based on PDGFA (Hsa)
- abcc3: marker via orthology, IEA based on Abcc3 (Rno)
- mthfr: implicated via orthology, IEA based on MTHFR (Hsa)
- bdnf: implicated via orthology, IEA based on Bdnf (Rno)
- rap1aa: marker via orthology, IEA based on Rap1a (Rno)
- lct: implicated via orthology, IEA based on klo-1 (Cel), klo-2 (Cel)
- col1a1a: marker via orthology, IEA based on Col1a1 (Rno)
- trip10b: implicated via orthology, IEA based on Trip10 (Rno)
- col1a1b: marker via orthology, IEA based on Col1a1 (Rno)
- ghra: marker via orthology, IEA based on Ghr (Rno)
- azin1b: marker via orthology, IEA based on Azin1 (Rno)
- runx2a: marker via orthology, IEA based on Runx2 (Rno)
- tp53: marker via orthology, IEA based on Tp53 (Rno)
- ppargc1a: implicated via orthology, IEA based on PPARGC1A (Hsa)
- fas: marker via orthology, IEA based on FAS (Hsa), Fas (Rno)
- ccl35.1 (chemokine (C-C motif) ligand 35, duplicate 1): implicated via orthology, IEA based on CCL5 (Hsa); IEA based on Ccl5 (Rno) | marker via orthology, IEA based on CCL5 (Hsa), Ccl5 (Rno)
- rap1ab: marker via orthology, IEA based on Rap1a (Rno)
- pecam1b: marker via orthology, IEA based on PECAM1 (Hsa)
- vcam1b: marker via orthology, IEA based on VCAM1 (Hsa), Vcam1 (Rno)
- f7i: marker via orthology, IEA based on F7 (Hsa)
- slc2a1a: implicated via orthology, IEA based on SLC2A1 (Hsa) | marker via orthology, IEA based on Slc2a1 (Rno)
- ccn2a: marker via orthology, IEA based on Ccn2 (Rno)
- cfhl2: implicated via orthology, IEA based on CFH (Hsa)
- nfe2l2a: implicated via orthology, IEA based on Nfe2l2 (Rno)
- sod2: implicated via orthology, IEA based on SOD2 (Hsa)
- mhc1zba: marker via orthology, IEA based on HLA-B (Hsa) | implicated via orthology, IEA based on HFE (Hsa)
- ahr1b: implicated via orthology, IEA based on Ahr (Rno)
- ccl20b: marker via orthology, IEA based on Ccl20 (Rno)
- ptgdsb.2: marker via orthology, IEA based on Lcn2 (Rno)
- rac2: implicated via orthology, IEA based on Rac1 (Dme)
- faslg (Fas ligand (TNF superfamily, member 6)): marker via orthology, IEA based on FASLG (Hsa)
- cd247l: implicated via orthology, IEA based on Cd247 (Rno)
- htr2ab: implicated via orthology, IEA based on HTR2A (Hsa), Htr2a (Rno)
- pgfa: marker via orthology, IEA based on PGF (Hsa)
- ryr1a: marker via orthology, IEA based on Ryr1 (Rno)
- lepr: implicated via orthology, IEA based on Lepr (Rno)
- gstt1b: implicated via orthology, IEA based on GSTT1 (Hsa)
- agtr1b: implicated via orthology, IEA based on AGTR1 (Hsa), Agtr1a (Rno)
- atp5f1b: implicated via orthology, IEA based on Atp5f1b (Rno)
- f2: marker via orthology, IEA based on F2 (Hsa)
- cfh: implicated via orthology, IEA based on CFH (Hsa)
- prss1: marker via orthology, IEA based on PRSS1 (Hsa), PRSS2 (Hsa)
- trpc6b: implicated via orthology, IEA based on Trpc6 (Rno)
- rhocb: marker via orthology, IEA based on RHOA (Hsa)
- apoeb: implicated via orthology, IEA based on APOE (Hsa)
- esr1: marker via orthology, IEA based on Esr1 (Rno) | implicated via orthology, IEA based on ESR1 (Hsa)
- mmp2: marker via orthology, IEA based on Mmp2 (Rno) | implicated via orthology, IEA based on Mmp2 (Rno)
- rac1a: implicated via orthology, IEA based on Rac1 (Dme)
- kirrel1a: implicated via orthology, IEA based on kirre (Dme)
- fuca1.2: marker via orthology, IEA based on FUCA1 (Hsa)
- arid1b: marker via orthology, IEA based on ARID1B (Hsa)
- mhc1uba: implicated via orthology, IEA based on HFE (Hsa) | marker via orthology, IEA based on HLA-B (Hsa)
- top2a: marker via orthology, IEA based on TOP2A (Hsa)
- cdkn1bb: marker via orthology, IEA based on Cdkn1b (Rno)
- htr2aa: implicated via orthology, IEA based on HTR2A (Hsa), Htr2a (Rno)
- cyp2p8: implicated via orthology, IEA based on CYP2J2 (Hsa)
- lta: implicated via orthology, IEA based on LTA (Hsa)
- adrb3a: implicated via orthology, IEA based on ADRB3 (Hsa)
- trip10a: implicated via orthology, IEA based on Trip10 (Rno)
- cndp1: implicated via orthology, IEA based on CNDP1 (Hsa)
- kirrel3a: implicated via orthology, IEA based on kirre (Dme)
- s100b (S100 calcium binding protein, beta (neural)): marker via orthology, IEA based on S100b (Rno)
- myh9b: marker via orthology, IEA based on MYH9 (Hsa)
- lamb2: marker via orthology, IEA based on Lamb2 (Rno)
- gpx1b: marker via orthology, IEA based on Gpx1 (Rno) | implicated via orthology, IEA based on GPX1 (Hsa)
- csf1rb: marker via orthology, IEA based on Csf1r (Rno)
- ahr1a: implicated via orthology, IEA based on Ahr (Rno)
- cyp11c1: implicated via orthology, IEA based on CYP11B2 (Hsa)
- birc5b: marker via orthology, IEA based on BIRC5 (Hsa)
- lipca: implicated via orthology, IEA based on LIPC (Hsa)
- mhc1uma: implicated via orthology, IEA based on HFE (Hsa) | marker via orthology, IEA based on HLA-B (Hsa)
- pdgfrb (platelet-derived growth factor receptor, beta polypeptide): marker via orthology, IEA based on PDGFRB (Hsa)
- adrb3b (adrenoceptor beta 3b): implicated via orthology, IEA based on ADRB3 (Hsa)
- pon1: implicated via orthology, IEA based on PON1 (Hsa)
- wnt4: implicated via orthology, IEA based on WNT4 (Hsa)
- cav1: marker via orthology, IEA based on CAV1 (Hsa)
- ccl38.6: marker via orthology, IEA based on CCL2 (Hsa); IEA based on CCL11 (Hsa), Ccl2 (Rno) | implicated via orthology, IEA based on Ccl2 (Rno)
- hif1aa: marker via orthology, IEA based on Hif1a (Rno)
- pdgfbb: marker via orthology, IEA based on PDGFB (Hsa)
- pparg: implicated via orthology, IEA based on Pparg (Rno)
- f7: marker via orthology, IEA based on F7 (Hsa)
- alox5b.1: marker via orthology, IEA based on Alox5 (Rno)
- srebf1: implicated via orthology, IEA based on SREBF1 (Hsa) | marker via orthology, IEA based on Srebf1 (Rno)
- rab5aa: implicated via orthology, IEA based on Rab5 (Dme)
- pth1b: implicated via orthology, IEA based on PTH (Hsa)
- gfpt2: implicated via orthology, IEA based on GFPT2 (Hsa)
- cyp2ad3 (cytochrome P450, family 2, subfamily AD, polypeptide 3): implicated via orthology, IEA based on CYP2J2 (Hsa)
- edn1: marker via orthology, IEA based on EDN1 (Hsa)
- smad6b: marker via orthology, IEA based on Smad6 (Rno)
- kl: implicated via orthology, IEA based on klo-1 (Cel), klo-2 (Cel) | marker via orthology, IEA based on Kl (Rno)
- cyba (cytochrome b-245 alpha chain): implicated via orthology, IEA based on CYBA (Hsa)
- met: implicated via orthology, IEA based on MET (Hsa)
- pdgfaa: marker via orthology, IEA based on PDGFA (Hsa)
- pros1 (protein S): implicated via orthology, IEA based on PROS1 (Hsa) | marker via orthology, IEA based on PROS1 (Hsa), Pros1 (Rno)
- ptgdsa: marker via orthology, IEA based on Lcn2 (Rno)
- cd36: marker via orthology, IEA based on Cd36 (Rno)
- alox5b.2: marker via orthology, IEA based on Alox5 (Rno)
- ednrab (endothelin receptor type Ab): implicated via orthology, IEA based on Ednra (Rno)
- gatm: marker via orthology, IEA based on Gatm (Rno)
- alox5ap: implicated via orthology, IEA based on ALOX5AP (Hsa)
- tgfbr1a: marker via orthology, IEA based on Tgfbr1 (Rno)
- lpla: implicated via orthology, IEA based on LPL (Hsa)
- ift56: implicated via orthology, IEA based on IFT56 (Hsa)
- actn1: marker via orthology, IEA based on ACTN1 (Hsa)
- cacna1g (calcium voltage-gated channel subunit alpha1 G): marker via orthology, IEA based on Cacna1g (Rno)
- vcam1a: marker via orthology, IEA based on VCAM1 (Hsa)
- lnpep: marker via orthology, IEA based on LNPEP (Hsa)
- caspa: marker via orthology, IEA based on Casp12 (Rno)
- itpr1b: marker via orthology, IEA based on Itpr1 (Rno)
- cacna1sb: marker via orthology, IEA based on Cacna1s (Rno)
- ccne1: marker via orthology, IEA based on Ccne1 (Rno)
- cd40lg: marker via orthology, IEA based on CD40LG (Hsa)
- egf: marker via orthology, IEA based on EGF (Hsa)
- stat3: implicated via orthology, IEA based on Stat3 (Rno)
- prkcbb: implicated via orthology, IEA based on Prkcb (Rno) | marker via orthology, IEA based on PRKCB (Hsa)
- sparc: marker via orthology, IEA based on Sparc (Rno)
- cyp24a1: marker via orthology, IEA based on Cyp24a1 (Rno)
- ace: implicated via orthology, IEA based on ACE (Hsa)
- apaf1 (apoptotic peptidase activating factor 1): implicated via orthology, IEA based on Apaf1 (Rno)
- tcf7l2: implicated via orthology, IEA based on TCF7L2 (Hsa)
- gpx1a (glutathione peroxidase 1a): implicated via orthology, IEA based on GPX1 (Hsa) | marker via orthology, IEA based on Gpx1 (Rno)
- itga2.2: implicated via orthology, IEA based on ITGA2 (Hsa)
- ntd5: marker via orthology, IEA based on APOH (Hsa)
- vegfab: marker via orthology, IEA based on VEGFA (Hsa)
- cyp2v1 (cytochrome P450, family 2, subfamily V, polypeptide 1): implicated via orthology, IEA based on CYP2J2 (Hsa)
- hp: marker via orthology, IEA based on HP (Hsa)
- agxta: implicated via orthology, IEA based on AGXT (Hsa)
- ccr2: implicated via orthology, IEA based on CCR5 (Hsa); IEA based on CCR2 (Hsa), CCR5 (Hsa)
- hspa5: marker via orthology, IEA based on Hspa5 (Rno)
- fmoda: marker via orthology, IEA based on FMOD (Hsa)
- mhc2dgb (major histocompatibility complex class II DGB gene): marker via orthology, IEA based on HLA-DPB1 (Hsa)
- serpinf1 (serpin peptidase inhibitor, clade F (alpha-2 antiplasmin, pigment epithelium derived factor), member 1): marker via orthology, IEA based on SERPINF1 (Hsa), Serpinf1 (Rno) | implicated via orthology, IEA based on SERPINF1 (Hsa)
- s100a1: marker via orthology, IEA based on S100a1 (Rno)
- epas1a: marker via orthology, IEA based on Epas1 (Rno)
- apoba: marker via orthology, IEA based on APOB (Hsa)
- col1a2: marker via orthology, IEA based on COL1A2 (Hsa)
- tnfb: marker via orthology, IEA based on TNF (Hsa) | implicated via orthology, IEA based on LTA (Hsa), TNF (Hsa)
- cygb2: marker via orthology, IEA based on Cygb (Rno)
- pth1a: implicated via orthology, IEA based on PTH (Hsa)
- hnf1a (HNF1 homeobox a): marker via orthology, IEA based on Hnf1a (Rno)
- cyp2n13: implicated via orthology, IEA based on CYP2J2 (Hsa)
- csf1ra: marker via orthology, IEA based on Csf1r (Rno)
- fgf23: marker via orthology, IEA based on Fgf23 (Rno)
- vhl: marker via orthology, IEA based on Vhl (Rno)
- mfn2: marker via orthology, IEA based on Mfn2 (Rno)
- cubn: marker via orthology, IEA based on Cubn (Rno) | implicated via orthology, IEA based on Cubn (Dme)
- hsp70.1: implicated via orthology, IEA based on HSPA1A (Hsa), HSPA1B (Hsa)
- fn1a: marker via orthology, IEA based on FN1 (Hsa)
- vdrb: marker via orthology, IEA based on Vdr (Rno)
- exoc3l2b: implicated via orthology, IEA based on EXOC3L2 (Hsa)
- nppb: marker via orthology, IEA based on NPPB (Hsa)
- apol1: implicated, TAS PMID:26147622
- ccl20l: marker via orthology, IEA based on Ccl20 (Rno)
- gfpt1: marker via orthology, IEA based on GFPT1 (Hsa)
- igfbp1a: implicated via orthology, IEA based on IGFBP1 (Hsa)
- ptk6a: implicated via orthology, IEA based on Src64B (Dme)
- fabp2: implicated via orthology, IEA based on FABP2 (Hsa)
- ptenb: marker via orthology, IEA based on Pten (Rno)
- il6: implicated via orthology, IEA based on IL6 (Hsa), Il6 (Rno); IEA based on IL6 (Hsa)
- lmna (lamin A): implicated via orthology, IEA based on LMNA (Hsa)
- ryr1b: marker via orthology, IEA based on Ryr1 (Rno)
- epas1b: marker via orthology, IEA based on Epas1 (Rno)
- uba52: marker via orthology, IEA based on UBA52 (Hsa)
- dlg1a: implicated via orthology, IEA based on dlg1 (Dme)
- birc5a: marker via orthology, IEA based on BIRC5 (Hsa)
- tgfbr2b: marker via orthology, IEA based on Tgfbr2 (Rno)
- flt1: marker via orthology, IEA based on FLT1 (Hsa)
- hsp70l (heat shock cognate 70-kd protein, like): implicated via orthology, IEA based on HSPA1A (Hsa), HSPA1B (Hsa)
- kng1: implicated via orthology, IEA based on KNG1 (Hsa)
- xylt1 (xylosyltransferase I): implicated via orthology, IEA based on XYLT1 (Hsa) | marker via orthology, IEA based on Xylt1 (Rno)
- apcs: marker via orthology, IEA based on CRP (Hsa) | implicated via orthology, IEA based on CRP (Hsa)
- agxtb: implicated via orthology, IEA based on AGXT (Hsa)
- nos2a (nitric oxide synthase 2a, inducible): marker via orthology, IEA based on Nos2 (Rno)
- gba3: implicated via orthology, IEA based on klo-1 (Cel), klo-2 (Cel)
- hspa8 (heat shock protein 8): marker via orthology, IEA based on HSPA8 (Hsa)
- zgc:101040: implicated via orthology, IEA based on NAT2 (Hsa)
- mhc1zca (major histocompatibility complex class I ZCA): implicated via orthology, IEA based on HFE (Hsa) | marker via orthology, IEA based on HLA-B (Hsa)
- c3a.2: marker via orthology, IEA based on C3 (Rno)
- fgf2 (fibroblast growth factor 2): marker via orthology, IEA based on FGF2 (Hsa)
- cdc42: implicated via orthology, IEA based on Cdc42 (Dme)
- cyp2j20: implicated via orthology, IEA based on CYP2J2 (Hsa)
- gstt1a: implicated via orthology, IEA based on GSTT1 (Hsa)
- apobb.1: marker via orthology, IEA based on APOB (Hsa)
- cst3: marker via orthology, IEA based on CST3 (Hsa)
- cpb2: implicated via orthology, IEA based on CPB2 (Hsa) | marker via orthology, IEA based on CPB2 (Hsa)
- dlg3: implicated via orthology, IEA based on dlg1 (Dme)
- apoc1: marker via orthology, IEA based on APOC1 (Hsa)
- pon2: implicated via orthology, IEA based on PON2 (Hsa)
- hspb1: marker via orthology, IEA based on HSPB1 (Hsa), Hspb1 (Rno)
- bglapl: marker via orthology, IEA based on BGLAP (Hsa)
- col6a3: marker via orthology, IEA based on COL6A3 (Hsa)
- ntrk2a: implicated via orthology, IEA based on Ntrk2 (Rno)
- myh9a: implicated, TAS PMID:26147622 | marker via orthology, IEA based on MYH9 (Hsa)
- crp3: implicated via orthology, IEA based on CRP (Hsa) | marker via orthology, IEA based on CRP (Hsa)
- stoml3a: implicated via orthology, IEA based on Mec2 (Dme)
- relb: implicated via orthology, IEA based on Relb (Rno)
- havcr1: marker via orthology, IEA based on HAVCR1 (Hsa)
- il1b: implicated via orthology, IEA based on Il1b (Rno)
- ramp2: marker via orthology, IEA based on Ramp2 (Rno)
- itga2.3: implicated via orthology, IEA based on ITGA2 (Hsa)
- selp: marker via orthology, IEA based on SELP (Hsa); IEA based on Selp (Rno)
- epob (erythropoietin b): implicated via orthology, IEA based on EPO (Hsa)
- gpx3: marker via orthology, IEA based on GPX3 (Hsa), Gpx3 (Rno)
- hif1ab: marker via orthology, IEA based on Hif1a (Rno)
- cfl1: marker via orthology, IEA based on Cfl1 (Rno)
- mhc1zja: implicated via orthology, IEA based on HFE (Hsa) | marker via orthology, IEA based on HLA-B (Hsa)
- pdgfba: marker via orthology, IEA based on PDGFB (Hsa)
- ccl35.2: implicated via orthology, IEA based on Ccl2 (Rno), Ccl5 (Rno); IEA based on CCL5 (Hsa) | marker via orthology, IEA based on CCL5 (Hsa), Ccl2 (Rno), Ccl5 (Rno)
- ccr11.1: implicated via orthology, IEA based on CCR5 (Hsa); IEA based on CCR2 (Hsa), CCR5 (Hsa)
- adrb2a: implicated via orthology, IEA based on Adrb2 (Rno)
- stoml3b: implicated via orthology, IEA based on Mec2 (Dme)
- slc2a1b: implicated via orthology, IEA based on SLC2A1 (Hsa)
- ccl38.1: implicated via orthology, IEA based on Ccl2 (Rno) | marker via orthology, IEA based on CCL2 (Hsa)
- agtr2: marker via orthology, IEA based on Agtr2 (Rno)
- hspa1b: implicated via orthology, IEA based on HSPA1A (Hsa), HSPA1B (Hsa)
- cyp19a1b: implicated via orthology, IEA based on Cyp19a1 (Rno)
- erbb2: implicated via orthology, IEA based on ERBB2 (Hsa)
- eng: marker via orthology, IEA based on ENG (Hsa)
- ahsgb: marker via orthology, IEA based on AHSG (Hsa)
- caspb: marker via orthology, IEA based on Casp12 (Rno)
- jak2b: implicated via orthology, IEA based on Jak2 (Rno)
- tnfsf10l: marker via orthology, IEA based on TNFSF10 (Hsa)
- caspbl (caspase b, like): marker via orthology, IEA based on Casp12 (Rno)
- g6pd: marker via orthology, IEA based on G6pd (Rno)
- yes1 (YES proto-oncogene 1, Src family tyrosine kinase): implicated via orthology, IEA based on Src64B (Dme)
- errfi1a: marker via orthology, IEA based on Errfi1 (Rno)
- clu: marker via orthology, IEA based on Clu (Rno)
- bmp7b: marker via orthology, IEA based on Bmp7 (Rno)
- trpc6a: implicated via orthology, IEA based on Trpc6 (Rno)
- akr1b1.2: marker via orthology, IEA based on AKR1B1 (Hsa) | implicated via orthology, IEA based on AKR1B1 (Hsa)
- kirrel1b: implicated via orthology, IEA based on kirre (Dme)
- rhoab: marker via orthology, IEA based on RHOA (Hsa)
- trpa1a: implicated via orthology, IEA based on TRPA1 (Hsa)
- becn1: marker via orthology, IEA based on Becn1 (Rno)
- kirrel3b: implicated via orthology, IEA based on kirre (Dme)
- crp4: implicated via orthology, IEA based on CRP (Hsa) | marker via orthology, IEA based on CRP (Hsa)
- casp7 (caspase 7, apoptosis-related cysteine peptidase): marker via orthology, IEA based on Casp7 (Rno)
- sele: marker via orthology, IEA based on Selp (Rno); IEA based on SELP (Hsa)
- robo1: implicated via orthology, IEA based on ROBO1 (Hsa)
- plaub: marker via orthology, IEA based on PLAU (Hsa), Plau (Rno)
- rbp4: marker via orthology, IEA based on RBP4 (Hsa)
- irs2b: marker via orthology, IEA based on IRS2 (Hsa)
- tgfb1a: marker via orthology, IEA based on Tgfb1 (Rno)
- rab5ab: implicated via orthology, IEA based on Rab5 (Dme)
- tgif1 (TGFB-induced factor homeobox 1): marker via orthology, IEA based on Tgif1 (Rno)
- hnf4a: marker via orthology, IEA based on Hnf4a (Rno)
- acvr1l: marker via orthology, IEA based on Acvr1 (Rno)
- mhc2dab: marker via orthology, IEA based on HLA-DPB1 (Hsa)
- mtor: implicated via orthology, IEA based on MTOR (Hsa); IEA based on MTOR (Hsa), Mtor (Rno)
- c3a.4: marker via orthology, IEA based on C3 (Rno)
- agtr1a: implicated via orthology, IEA based on AGTR1 (Hsa)
- tgfbi: marker via orthology, IEA based on Tgfbi (Rno)
- vangl2: marker via orthology, IEA based on VANGL2 (Hsa)
- pax2a: marker via orthology, IEA based on Pax2 (Rno)
- cygb1: marker via orthology, IEA based on Cygb (Rno)
- frem1b: implicated via orthology, IEA based on FREM1 (Hsa)
- vhll: marker via orthology, IEA based on Vhl (Rno)
- glo1: implicated via orthology, IEA based on GLO1 (Hsa)
- tgfbr1b: marker via orthology, IEA based on Tgfbr1 (Rno)
- eno2: marker via orthology, IEA based on ENO2 (Hsa)
- mhc1zda: marker via orthology, IEA based on HLA-B (Hsa) | implicated via orthology, IEA based on HFE (Hsa)
- capn10: marker via orthology, IEA based on Capn10 (Rno)
- apobb.2: marker via orthology, IEA based on APOB (Hsa)
- nfatc1: marker via orthology, IEA based on Nfatc1 (Rno)
- f3a: marker via orthology, IEA based on F3 (Hsa)
- rab5b: implicated via orthology, IEA based on Rab5 (Dme)
- frem1a: implicated via orthology, IEA based on FREM1 (Hsa)
- hmox1a: marker via orthology, IEA based on Hmox1 (Rno)
- crp5: implicated via orthology, IEA based on CRP (Hsa) | marker via orthology, IEA based on CRP (Hsa)
- si:ch73-208g10.1: implicated via orthology, IEA based on Icam1 (Rno)
- chek2: marker via orthology, IEA based on Chek2 (Rno)
- amn: implicated via orthology, IEA based on Amnionless (Dme)
- cyp19a1a: implicated via orthology, IEA based on Cyp19a1 (Rno)
- vps33b: implicated via orthology, IEA based on VPS33B (Hsa)
- tnfrsf1b: marker via orthology, IEA based on TNFRSF1B (Hsa)
- creb1a (cAMP responsive element binding protein 1a): marker via orthology, IEA based on Creb1 (Rno)
- ndufs3: marker via orthology, IEA based on Ndufs3 (Rno)
- cyp2p9: implicated via orthology, IEA based on CYP2J2 (Hsa)
- pax2b: marker via orthology, IEA based on Pax2 (Rno)
- ace2: implicated via orthology, IEA based on ACE2 (Hsa)
- apoa1a: marker via orthology, IEA based on APOA1 (Hsa)
- enpp1: implicated via orthology, IEA based on ENPP1 (Hsa)
- timp2b: marker via orthology, IEA based on Timp2 (Rno)
- vegfaa: marker via orthology, IEA based on VEGFA (Hsa)
- col4a1: implicated via orthology, IEA based on Col4a1 (Mmu)
- hsp70.3: implicated via orthology, IEA based on HSPA1A (Hsa), HSPA1B (Hsa)
- serpine1: implicated via orthology, IEA based on Serpine1 (Rno) | marker via orthology, IEA based on SERPINE1 (Hsa), Serpine1 (Rno)
- cfhl1: implicated via orthology, IEA based on CFH (Hsa)
- mllt3: marker via orthology, IEA based on Mllt3 (Rno)
- vwf: marker via orthology, IEA based on VWF (Hsa)
- timp2a: marker via orthology, IEA based on Timp2 (Rno)
- tnfrsf1a: marker via orthology, IEA based on TNFRSF1A (Hsa)
- cat: implicated via orthology, IEA based on Cat (Rno)
- ptgs2a: implicated via orthology, IEA based on Ptgs2 (Rno)
- mki67: marker via orthology, IEA based on Mki67 (Rno)
- ptena (phosphatase and tensin homolog A): marker via orthology, IEA based on Pten (Rno)
- igf1rb: marker via orthology, IEA based on Igf1r (Rno)
- dkk1b: implicated via orthology, IEA based on Dkk1 (Rno)
- wnt4b: implicated via orthology, IEA based on WNT4 (Hsa)
- igf1ra: marker via orthology, IEA based on Igf1r (Rno)
- irs2a: marker via orthology, IEA based on IRS2 (Hsa)
- c3a.1: marker via orthology, IEA based on C3 (Rno)
- uts2b: marker via orthology, IEA based on UTS2 (Hsa), Uts2 (Rno); IEA based on UTS2 (Hsa)
- il1fma: implicated via orthology, IEA based on IL1RN (Hsa)
- rac3b (Rac family small GTPase 3b): implicated via orthology, IEA based on Rac1 (Dme)
- casp8 (caspase 8, apoptosis-related cysteine peptidase): marker via orthology, IEA based on Casp8 (Rno)
- adipoqb: marker via orthology, IEA based on ADIPOQ (Hsa)
- cyp2ad6: implicated via orthology, IEA based on CYP2J2 (Hsa)
- cyp27b1: marker via orthology, IEA based on Cyp27b1 (Rno)
- exoc3l2a: implicated via orthology, IEA based on EXOC3L2 (Hsa)
- mt-atp6: implicated via orthology, IEA based on ATP6 (Sce)
- crp7: marker via orthology, IEA based on CRP (Hsa) | implicated via orthology, IEA based on CRP (Hsa)
- tnfrsfa (tumor necrosis factor receptor superfamily, member a): marker via orthology, IEA based on TNFRSF10A (Hsa)
- nos1: implicated via orthology, IEA based on Nos1 (Rno)
- rhoaa: marker via orthology, IEA based on RHOA (Hsa)
- casp3a: marker via orthology, IEA based on Casp3 (Rno)
- hdac5: marker via orthology, IEA based on HDAC5 (Hsa)
- pgfb: marker via orthology, IEA based on PGF (Hsa)
- ghrb: marker via orthology, IEA based on Ghr (Rno)
- fn1b: marker via orthology, IEA based on FN1 (Hsa)
- adipoqa: marker via orthology, IEA based on ADIPOQ (Hsa)
- trpa1b: implicated via orthology, IEA based on TRPA1 (Hsa)
- plaua: marker via orthology, IEA based on PLAU (Hsa), Plau (Rno)
- igf2b: marker via orthology, IEA based on Igf2 (Rno) | implicated via orthology, IEA based on IGF2 (Hsa)
- mmp30: implicated via orthology, IEA based on MMP12 (Hsa) | marker via orthology, IEA based on MMP3 (Hsa)
- itgb2: marker via orthology, IEA based on ITGB2 (Hsa)
- akr1b1.1: implicated via orthology, IEA based on AKR1B1 (Hsa) | marker via orthology, IEA based on AKR1B1 (Hsa)
- vdra: marker via orthology, IEA based on Vdr (Rno)
- cdc42l: implicated via orthology, IEA based on Cdc42 (Dme)
- hdac4: marker via orthology, IEA based on HDAC4 (Hsa)
- nos2b: marker via orthology, IEA based on Nos2 (Rno)
- mif: marker via orthology, IEA based on Mif (Rno)
- zgc:123107: marker via orthology, IEA based on HLA-DRA (Hsa)
- mhc1zea: implicated via orthology, IEA based on HFE (Hsa) | marker via orthology, IEA based on HLA-B (Hsa)
- mapk1: marker via orthology, IEA based on MAPK1 (Hsa)
- socs1b: implicated via orthology, IEA based on Socs1 (Rno)
- rhoac: marker via orthology, IEA based on RHOA (Hsa)
- pals1a: implicated via orthology, IEA based on sdt (Dme)
- uts2a: marker via orthology, IEA based on UTS2 (Hsa), Uts2 (Rno); IEA based on UTS2 (Hsa)
- insb: implicated via orthology, IEA based on Ins2 (Rno)
- creb1b: marker via orthology, IEA based on Creb1 (Rno)
- fmodb: marker via orthology, IEA based on FMOD (Hsa)
- lcn15: marker via orthology, IEA based on Lcn2 (Rno)
- vtna: marker via orthology, IEA based on Vtn (Rno)
- tnfa: marker via orthology, IEA based on TNF (Hsa), Tnf (Rno) | implicated via orthology, IEA based on LTA (Hsa), TNF (Hsa), Tnf (Rno)
- gsr: marker via orthology, IEA based on GSR (Hsa), Gsr (Rno)
- apoa1b: marker via orthology, IEA based on APOA1 (Hsa)
- has2 (hyaluronan synthase 2): marker via orthology, IEA based on Has2 (Rno)
- si:busm1-194e12.8: marker via orthology, IEA based on HLA-DRA (Hsa)
- ren: implicated via orthology, IEA based on REN (Hsa), Ren (Rno)
- keap1b: implicated via orthology, IEA based on Keap1 (Rno)
- igf1: marker via orthology, IEA based on IGF1 (Hsa), Igf1 (Rno)
- sod1: implicated via orthology, IEA based on SOD1 (Hsa)
- hgfb: implicated via orthology, IEA based on HGF (Hsa)
- lctla: implicated via orthology, IEA based on klo-1 (Cel), klo-2 (Cel)
- fuca1.1: marker via orthology, IEA based on FUCA1 (Hsa)
- ep300a: marker via orthology, IEA based on Ep300 (Rno)
- trpc1: marker via orthology, IEA based on Trpc1 (Rno)
- cyp2ad2: implicated via orthology, IEA based on CYP2J2 (Hsa)
- cyp2p10: implicated via orthology, IEA based on CYP2J2 (Hsa)
- plat: marker via orthology, IEA based on PLAT (Hsa)
- dlg1b: implicated via orthology, IEA based on dlg1 (Dme)
- ppp3cb: marker via orthology, IEA based on Ppp3ca (Rno)
- ptgs2b: implicated via orthology, IEA based on Ptgs2 (Rno)
- epoa: implicated via orthology, IEA based on EPO (Hsa)
- fto: implicated via orthology, IEA based on FTO (Hsa)
- si:dkey-78a14.5: implicated via orthology, IEA based on NAT2 (Hsa)
- igfbp1b: implicated via orthology, IEA based on IGFBP1 (Hsa)
- dcn (decorin): marker via orthology, IEA based on DCN (Hsa)
- prkcba: implicated via orthology, IEA based on Prkcb (Rno) | marker via orthology, IEA based on PRKCB (Hsa)
- crp6: implicated via orthology, IEA based on CRP (Hsa) | marker via orthology, IEA based on CRP (Hsa)
- srebf2: marker via orthology, IEA based on Srebf2 (Rno)
- hsd11b1la: implicated via orthology, IEA based on HSD11B1 (Hsa)
- pals1b: implicated via orthology, IEA based on sdt (Dme)
- mhc1zfa: implicated via orthology, IEA based on HFE (Hsa) | marker via orthology, IEA based on HLA-B (Hsa)
- cyp2p7: implicated via orthology, IEA based on CYP2J2 (Hsa)
- nphs1: marker via orthology, IEA based on Nphs1 (Rno) | implicated via orthology, IEA based on sns (Dme)
- cep290: implicated via orthology, IEA based on CEP290 (Hsa)
- bglap: marker via orthology, IEA based on BGLAP (Hsa)
- jak2a: implicated via orthology, IEA based on Jak2 (Rno)
- zgc:194981: marker via orthology, IEA based on Cst3 (Rno)
- ucp1: implicated via orthology, IEA based on UCP1 (Hsa)
- apoea: implicated via orthology, IEA based on APOE (Hsa)
- hgfa: implicated via orthology, IEA based on HGF (Hsa)
- smad6a: marker via orthology, IEA based on Smad6 (Rno)
- gsk3ba: implicated via orthology, IEA based on Gsk3b (Rno)
- pdgfra: marker via orthology, IEA based on PDGFRA (Hsa)
- azin1a: marker via orthology, IEA based on Azin1 (Rno)
- gstm.1 (glutathione S-transferase mu, tandem duplicate 1): implicated via orthology, IEA based on GSTM1 (Hsa)
- fgf21: marker via orthology, IEA based on FGF21 (Hsa)
- il10: implicated via orthology, IEA based on IL10 (Hsa)
- pecam1a: marker via orthology, IEA based on PECAM1 (Hsa)
- cd247: implicated via orthology, IEA based on Cd247 (Rno)
- tgfbr2a: marker via orthology, IEA based on Tgfbr2 (Rno)
- akt1: marker via orthology, IEA based on AKT1 (Hsa)
- mhc2dbb: marker via orthology, IEA based on HLA-DPB1 (Hsa)

Identifier: DOID:557
Synonyms: impaired renal function disease; kidney diseases; KIDNEY DISORDER; KIDNEY DYSFUNCTION; nephropathy; renal disease
Parent terms: is a urinary system disease
Child terms with annotated genes: renal fibrosis (122); autosomal dominant tubulointerstitial kidney disease (10); glycogen storage disease X (1); obstructive nephropathy (2); renal hypoplasia (3); congenital anomalies of the kidney and urinary tract (16); multinucleated neurons, anhydramnios, renal dysplasia, cerebellar hypoplasia and hydranencephaly (1); kidney cortex disease (1); hypophosphatemic nephrolithiasis/osteoporosis (4); immunoglobulin light chain amyloidosis (2); autoimmune interstitial lung, joint, and kidney disease (1); neurodevelopmental disorder with microcephaly, cataracts, and renal abnormalities (1); Joubert syndrome 5 (1); Joubert syndrome 6 (1); Joubert syndrome 9 (1); renal hypertension (88); kidney failure (436); nephritis (330); hydronephrosis (6); Hantavirus hemorrhagic fever with renal syndrome (12); nephrosclerosis (9); granulomatosis with polyangiitis (11); nephrogenic diabetes insipidus (12); secondary hyperparathyroidism of renal origin (1); nephrocalcinosis (11); renal osteodystrophy (2); renal agenesis (7); renal artery disease (4); pyelitis (24); renal artery obstruction (2); cystic kidney disease (153); anuria (1); renal tubular transport disease (101); proteinuria (281); nephrolithiasis (49); Glomerular Diseases (289); Kidney Neoplasms (346); Hyperoxaluria (5); Zellweger syndrome (22); diabetes insipidus (26); renal tuberculosis (1); Goodpasture syndrome (50)
